GO term: protein-DNA covalent cross-linking activity
Species: Pseudomonas aeruginosa PAO1
Database: Gene Ontology annotations
Description: Catalysis of the cross-link between a protein and a DNA abasic site, forming a thiazolidine linkage between a DNA ring-opened abasic site and the alpha-amino and sulfhydryl substituents of cysteine residue of the protein.
Identifier: GO:0160129
Parent terms: is a lyase activity
Aspect: molecular function
Evidence codes: IBA biological aspect of ancestor

Genes annotated directly (1):
- PA4634 (hypothetical protein): enables, IBA
